Organism: Mus musculus
Source: miEAA, miRWalk GO mature

microRNAs (15):
- mmu-let-7b-5p
- mmu-miR-146a-5p
- mmu-miR-149-5p
- mmu-miR-15a-5p
- mmu-miR-181a-5p
- mmu-miR-223-3p
- mmu-miR-24-3p
- mmu-miR-25-3p
- mmu-miR-31-5p
- mmu-miR-324-3p
- mmu-miR-34b-5p
- mmu-miR-362-5p
- mmu-miR-541-5p
- mmu-miR-7b-5p
- mmu-miR-9-5p

microRNA set: GO0070534 protein k63 linked ubiquitination
